Proteasome 26s complex variants (PSM-V)
Drosophila melanogaster, FlyBase gene groups

Identifier: FBgg0001846
Parent terms: subgroup of Proteasome groups (PSM-G)
Child terms with annotated genes: 26s proteasome - testis-specific variant (PSM26S-T) (38); 26s proteasome (PSM26S) (34)

26s proteasome - testis-specific variant (PSM26S-T) (38):
Prosbeta4R2, Rpn3, Rpn7, Rpt6R, Prosbeta3, Prosalpha5, Prosalpha6T, Rpn10, Rpt4R, Rpn6, Rpn1, Prosalpha3T, Prosalpha1R, Prosalpha4T1, Rpt3R, Prosbeta6, Prosalpha7, Rpn11, Prosbeta2R2, Rpt1, Rpt2, Prosbeta5R2, Prosalpha2, Rpt5, Prosalpha4T2,
Prosbeta1, Prosbeta5R1, Rpn5, Rpn13R, Rpn2, Rpn9, Uch-L5R, Prosbeta4R1, Rpn12R, Rpn8, Prosbeta2R1, Prosbeta7, Prosalpha1

26s proteasome (PSM26S) (34):
Prosalpha1, Prosalpha1R, Prosalpha2, Prosalpha3, Prosalpha4, Prosalpha5, Prosalpha6, Prosalpha7, Prosbeta1, Prosbeta2, Prosbeta3, Prosbeta4, Prosbeta5, Prosbeta6, Prosbeta7, Rpn1, Rpn10, Rpn11, Rpn12, Rpn13, Rpn2, Rpn3, Rpn5, Rpn6, Rpn7,
Rpn8, Rpn9, Rpt1, Rpt2, Rpt3, Rpt4, Rpt5, Rpt6, Uch-L5
